Organism: Homo sapiens
Source: MSigDB 2026.2.Hs, WikiPathways

Members (10):
CBS, ADH5, ENSG00000274276, ALDH1L1, MTHFR, CYP2E1, CEBPB, ALDH1A1, CREB1, MTR

Gene set: WP_FOLATE_ALCOHOL_AND_CANCER_PATHWAY_HYPOTHESES
Folate alcohol and cancer pathway hypotheses
Exact source: WP1589
